GO term: response to hydrogen sulfide
Species: Homo sapiens
Database: Gene Ontology annotations
Description: Any process that results in a change in state or activity of a cell or an organism (in terms of movement, secretion, enzyme production, gene expression, etc.) as a result of a hydrogen sulfide stimulus.
Identifier: GO:1904880
Synonyms: response to dihydridosulfur; response to sulfane
Parent terms: is a response to chemical
Child terms with annotated genes: cellular response to hydrogen sulfide (3)
Aspect: biological process
Evidence codes: IEA electronic annotation; ISS sequence or structural similarity

Genes annotated directly (2):
- CNGA2 (cyclic nucleotide gated channel subunit alpha 2): involved in, ISS; IEA
- TNF (tumor necrosis factor): involved in, IEA

Further genes annotated to more specific terms (3):
- KDR (kinase insert domain receptor)
- PINK1 (PTEN induced kinase 1)
- PRKN (parkin RBR E3 ubiquitin protein ligase)
